PHOX2A (paired like homeobox 2A)
Homo sapiens, ChEA3 tissue library, osteoblast

Content: genes co-expressed with the factor in samples of this tissue

Co-expressed genes (300):
AC138517.5, LCE1E, RP11-1016B18.1, DEFB4B, RPS27P15, TCEAL5, PDYN, LHX3, RP11-10G12.1, LCE1C, OPRPN, RP11-83J16.1, REM2, CTD-2026D20.3, SYCE1L, OR4F15, ADGRE1, LRRC26, CRYBA1, RPL23AP36, AC007969.5, MYT1, RP11-476I15.6, GSTA9P, RLN2,
INSM2, GUCA2B, IL23R, AC004022.8, RP1-249H1.3, C19orf81, RBP7, PRAP1, RPS23P6, PIGFP2, RP11-247I13.6, RP11-358D17.1, RNF19BPY, TEX13D, LGALS4, RP11-580P21.1, IGHV1-3, RPS2P46, TUBB8P4, RP11-496B10.1, TRAJ16, ACTR3BP2, ZNF965P, MTCO3P20, TMPRSS11E,
OR51A8P, TRAJ42, GU182352.1, OSBPL9P4, KRT126P, MTCYBP29, RP11-158I3.1, RP11-98P2.1, UBE2WP1, CYP4F44P, RP11-515C16.1, UGT2B28, ADAM2, GOLGA5P1, RP11-630H24.3, SOX14, BCRP6, DUXAP3, RP11-507F16.1, TRAPPC2P7, AC138623.1, TRBV7-7, AF228730.5, CTB-49A3.1, DHFRP2,
FLT1P1, KRT18P43, MED13P1, MTND1P17, OR4A21P, RHAG, RP11-104D21.2, RP11-12N13.2, RP11-191L9.5, RP11-368M16.8, RP11-399L7.3, RP11-424I3.1, RP11-463J7.3, RP11-488I4.2, RPL12P5, RPSAP65, AC009892.2, AC079907.1, HMGN2P22, LOC401913, RBMY1F, RP11-10F11.3, RP11-393B14.2, RP11-812E19.13, ELOCP12,
ELOCP6, VN1R65P, AC009541.1, OR7A15P, RAB28P1, IGLV6-57, CTD-2396E7.7, LL22NC03-88E1.17, H3C8, HMX2, OR4A5, RP11-427E4.1, MARK2P5, FAM30B, CETN1, OR6C64P, RP1-101K10.4, CTD-2037K23.1, RP11-134L4.2, GSG1L2, PRSS29P, OR5M13P, FRG2IP, OR4C7P, RP11-3K16.1,
RP11-639F1.2, RBMY1J, SSX2, APOC3, RP11-404F10.5, HBA1, BCL9P1, MTCO2P31, TEX47, LGALS7, RPS24P8, OR7E145P, LINC02694, RP11-759A9.2, RP11-107P7.6, SIGLEC22P, CTB-70D19.1, AC073476.1, AC006326.3, CFAP141, TRIM43B, PKP4P1, RP11-603J24.7, BORCS7-ASMT, RP11-321E2.8,
RP11-321E2.9, RP5-1128N12.2, RP11-229C3.4, RP11-690D19.1, RPS3AP47, RP11-263C16.2, CLPSL1, DEFB105A, OR4C48P, RP11-244H18.4, OLFM3, MSMB, CKS1BP7, RP11-613M5.2, OR1D3P, DEFB118, OR1E3, RP11-693I21.1, RPL19P18, CRYBG2, RP11-33I11.3, RP11-583F24.3, OR2W5, RP11-218F4.2, KRT18P50,
UGT2B27P, ZNF648, AC010412.1, AC022405.1, RP11-432M8.9, RAB44, GNGT2, RP11-169D4.3, RP13-726E6.2, CTD-2014B16.1, MTATP6P9, RP11-716D19.1, POTEM, LUZP6, RP11-521C20.1, RPA2P2, IGLV2-23, RP5-1055C14.6, CTB-25J19.1, SCGB1D2, PNLIPRP2, OR2AK2, AC055733.1, SUMO2P17, SEMG2,
AMMECR1LP1, PRR23C, OR2T35, KLRC3, KRT222, RP11-508N22.6, RP11-158C21.2, KRTAP10-2, AC090498.1, RP11-134E15.2, RP11-662I13.1, SNX18P23, TMEM52, MLIP, AC131097.4, RPSAP14, KRTAP10-12, HNRNPH1P2, CCL11, LYZL2, GAPDHP51, TARM1, RP3-344J20.3, GNA15, HHATL,
CICP11, KRTAP4-4, TCN1, FEM1AP3, SATL1, CH17-124M20.1, TRIM60, C7orf33, RP11-641C17.4, CALHM6, SERPINA2, RPL7P61, GKAP1, SMIM1, CTD-2651C21.3, AC073135.3, RHOV, GPR149, RP11-549A6.1, RP11-633G11.1, RP11-123C21.1, RP11-270C12.3, KCNJ16, ATP5MC1P4, CLK3P2,
PRAMEF8, TAAR4P, U82671.8, H4C15, H2BC9, UGT1A10, RP11-3L10.3, SLC22A10, OR7C2, PRYP3, NEURL3, RP11-343H5.4, MED30, FAM24A, RP11-38C17.1, OR7E156P, HMGN2P31, PDE6C, DRD5, CEACAMP9, RP11-210H10__A.1, OTOL1, ETF1P3, SLC2A4, AC006335.11,
ZNF101P1, WFDC2, LMX1A, MEIG1, IL22RA2, ANAPC10, CYSRT1, IGLVIV-66-1, GCNT1P5, OTOP2, IGHD, ITGA2B, HMSD, RP4-539M6.18, WNT10A, CHCHD4P4, CMC4, NPM1P30, MRPL15P1, RPL7P1, RP11-108M9.5, LINGO4, IGFL1, SNX18P14, RP11-398J16.1
